# Inability to walk

Organism: Homo sapiens
Source: Human Phenotype Ontology gene annotations

Incapability to ambulate.

Genes with this phenotype in their diseases (284):
- ABCD1: X-linked cerebral adrenoleukodystrophy (ORPHA:139396, very rare)
- ABHD16A: spastic paraplegia 86, autosomal recessive (OMIM:619735, 4/4)
- ACTL6B: developmental and epileptic encephalopathy, 76 (OMIM:618468, 7/8); intellectual developmental disorder with severe speech and ambulation defects (OMIM:618470, 5/9)
- ADSL: adenylosuccinate lyase deficiency (OMIM:103050)
- ADSS1: Adenylosuccinate synthetase-like 1-related distal myopathy (ORPHA:482601, occasional)
- AFG2A: microcephaly-intellectual disability-sensorineural hearing loss-epilepsy-abnormal muscle tone syndrome (OMIM:616577, 12/12); Microcephaly-intellectual disability-sensorineural hearing loss-epilepsy-abnormal muscle tone syndrome (ORPHA:457351, frequent)
- AGTPBP1: neurodegeneration, childhood-onset, with cerebellar atrophy (OMIM:618276)
- AIMP2: leukodystrophy, hypomyelinating, 17 (OMIM:618006, 4/4)
- ALS2: Juvenile amyotrophic lateral sclerosis (ORPHA:300605, frequent)
- AP4B1: hereditary spastic paraplegia 47 (OMIM:614066, 2/3)
- AP4E1: hereditary spastic paraplegia 51 (OMIM:613744, 2/2)
- ARL6IP1: hereditary spastic paraplegia 61 (OMIM:615685, 2/2)
- ASAH1: Spinal muscular atrophy-progressive myoclonic epilepsy syndrome (ORPHA:2590, occasional)
- ASPA: Severe Canavan disease (ORPHA:314911, very frequent)
- ASXL1: Bohring-Opitz syndrome (ORPHA:97297, frequent)
- ASXL3: Bainbridge-Ropers syndrome (OMIM:615485, 1/4); Bainbridge-Ropers syndrome (ORPHA:352577, occasional)
- ATAD3A: Harel-Yoon syndrome (OMIM:617183)
- ATL1: Hereditary sensory and autonomic neuropathy type 1 (ORPHA:36386, occasional)
- ATL3: Hereditary sensory and autonomic neuropathy type 1 (ORPHA:36386, occasional)
- ATM: ataxia telangiectasia (OMIM:208900, 1/2)
- ATN1 (atrophin 1): congenital hypotonia, epilepsy, developmental delay, and digital anomalies (OMIM:618494)
- ATP13A2: Juvenile amyotrophic lateral sclerosis (ORPHA:300605, frequent)
- ATP6AP2: X-linked intellectual disability, Hedera type (ORPHA:93952, occasional)
- ATP6V1A: developmental and epileptic encephalopathy 93 (OMIM:618012, 2/4)
- ATP8A2: cerebellar ataxia, impaired intellectual development, and dysequilibrium syndrome 4 (OMIM:615268, 1/4)
- ATXN7L3 (ataxin 7 like 3): Harel-Tora neurodevelopmental syndrome (OMIM:621377, 2/2)
- BCAS3: Hengel-Maroofian-Schols syndrome (OMIM:619641, 4/14)
- CACNA1B: neurodevelopmental disorder with seizures and nonepileptic hyperkinetic movements (OMIM:618497)
- CACNA1E: developmental and epileptic encephalopathy, 69 (OMIM:618285, 21/24)
- CACNA1G: spinocerebellar ataxia 42, early-onset, severe, with neurodevelopmental deficits (OMIM:618087, 1/4)
- CACNA1I: neurodevelopmental disorder with speech impairment and with or without seizures (OMIM:620114, 2/6)
- CACNA2D2: cerebellar atrophy with seizures and variable developmental delay (OMIM:618501)
- CAMK2A: intellectual developmental disorder, autosomal recessive 63 (OMIM:618095, 2/2)
- CAMK2B: intellectual developmental disorder, autosomal dominant 54 (OMIM:617799)
- CDKL5: developmental and epileptic encephalopathy, 2 (OMIM:300672); Atypical Rett syndrome (ORPHA:3095, frequent)
- CDON: Midline interhemispheric variant of holoprosencephaly (ORPHA:93926, frequent); Lobar holoprosencephaly (ORPHA:93924, very rare); Alobar holoprosencephaly (ORPHA:93925, frequent); 1 more
- CELF2: developmental and epileptic encephalopathy 97 (OMIM:619561, 2/5)
- CHCHD10: Lower motor neuron syndrome with late-adult onset (ORPHA:276435, very rare)
- CHKA: neurodevelopmental disorder with microcephaly, movement abnormalities, and seizures (OMIM:620023, 5/6)
- CLDN11: leukodystrophy, hypomyelinating, 22 (OMIM:619328, 2/3)
- CLIC2: X-linked intellectual disability-cardiomegaly-congestive heart failure syndrome (ORPHA:324410, occasional)
- CLN8: Northern epilepsy (ORPHA:1947, very frequent)
- CLTC (clathrin heavy chain): intellectual developmental disorder, autosomal dominant 56 (OMIM:617854, 1/12)
- COL4A2: autosomal recessive brain small vessel disease 2B (OMIM:621414, 1/1)
- COPB1: Baralle-Macken syndrome (OMIM:619255, 4/6)
- COPB2: osteoporosis, childhood- or juvenile-onset, with developmental delay (OMIM:619884, 2/6)
- CPLX1: developmental and epileptic encephalopathy, 63 (OMIM:617976, 3/3)
- CRELD1: Jeffries-Lakhani neurodevelopmental syndrome (OMIM:620771, 6/18)
- CRIPTO: Midline interhemispheric variant of holoprosencephaly (ORPHA:93926, frequent); Lobar holoprosencephaly (ORPHA:93924, very rare); Alobar holoprosencephaly (ORPHA:93925, frequent); 1 more
- CTBP1: hypotonia, ataxia, developmental delay, and tooth enamel defect syndrome (OMIM:617915, 2/4)
- CTNNA2: cortical dysplasia, complex, with other brain malformations 9 (OMIM:618174, 7/7)
- DCPS: Al-Raqad syndrome (OMIM:616459, 1/3)
- DHX30: neurodevelopmental disorder with severe motor impairment and absent language (OMIM:617804)
- DISP1: Midline interhemispheric variant of holoprosencephaly (ORPHA:93926, frequent); Lobar holoprosencephaly (ORPHA:93924, very rare); Alobar holoprosencephaly (ORPHA:93925, frequent); 1 more
- DLL1 (delta like canonical Notch ligand 1): Midline interhemispheric variant of holoprosencephaly (ORPHA:93926, frequent); Lobar holoprosencephaly (ORPHA:93924, very rare); Alobar holoprosencephaly (ORPHA:93925, frequent); 1 more
- DMD: Symptomatic form of muscular dystrophy of Duchenne and Becker in female carriers (ORPHA:206546, occasional)
- DNAJC6: Atypical juvenile parkinsonism (ORPHA:391411, very frequent)
- DNM1: developmental and epileptic encephalopathy, 31A (OMIM:616346, 4/5)
- DNM1L: DNM1L-related encephalopathy due to mitochondrial and peroxisomal fission defect (ORPHA:330050, frequent)
- DOCK7: Early-onset epileptic encephalopathy-cortical blindness-intellectual disability-facial dysmorphism syndrome (ORPHA:411986, occasional)
- DOHH: neurodevelopmental disorder with microcephaly, cerebral atrophy, and visual impairment (OMIM:620066, 2/5)
- DONSON: Meier-Gorlin syndrome 10 (OMIM:621528, 1/1)
- DPAGT1: DPAGT1-CDG (ORPHA:86309, very rare)
- DPYD: Dihydropyrimidine dehydrogenase deficiency (ORPHA:1675, occasional)
- DYM: Dyggve-Melchior-Clausen disease (ORPHA:239, occasional)
- DYNC1I2: neurodevelopmental disorder with microcephaly and structural brain anomalies (OMIM:618492)
- DYSF: Dysferlin-related limb-girdle muscular dystrophy R2 (ORPHA:268, very rare)
- EIF2AK2: leukoencephalopathy, developmental delay, and episodic neurologic regression syndrome (OMIM:618877, 3/9)
- EIF2S3: MEHMO syndrome (OMIM:300148)
- ELFN1 (extracellular leucine rich repeat and fibronectin type III domain containing 1): Dursun-Ozgul neurodevelopmental syndrome (OMIM:621344, 5/9)
- EPM2A: Lafora disease (ORPHA:501, frequent)
- ERLIN1: Juvenile amyotrophic lateral sclerosis (ORPHA:300605, frequent)
- ERLIN2: spastic paraplegia 18b, autosomal recessive (OMIM:611225, 11/11); Autosomal spastic paraplegia type 18 (ORPHA:209951, very frequent)
- ESAM: neurodevelopmental disorder with intracranial hemorrhage, seizures, and spasticity (OMIM:620371, 3/3)
- EXOSC5: cerebellar ataxia, brain abnormalities, and cardiac conduction defects (OMIM:619576, 1/2)
- EXTL3: Skeletal dysplasia-T-cell immunodeficiency-developmental delay syndrome (ORPHA:508533, occasional)
- FAR1 (fatty acyl-CoA reductase 1): Fatty acyl-CoA reductase 1 deficiency (ORPHA:438178, occasional)
- FCSK: congenital disorder of glycosylation with defective fucosylation 2 (OMIM:618324, 2/2)
- FGF12: developmental and epileptic encephalopathy, 47 (OMIM:617166)
- FGF8 (fibroblast growth factor 8): Midline interhemispheric variant of holoprosencephaly (ORPHA:93926, frequent); Lobar holoprosencephaly (ORPHA:93924, very rare); Alobar holoprosencephaly (ORPHA:93925, frequent); 1 more
- FGFR1: Lobar holoprosencephaly (ORPHA:93924, very rare); Semilobar holoprosencephaly (ORPHA:220386, frequent)
- FLNC (filamin C): FLNC-related handgrip and calf weakness-distal myopathy (ORPHA:63273, very frequent)
- FOXH1: Midline interhemispheric variant of holoprosencephaly (ORPHA:93926, frequent); Lobar holoprosencephaly (ORPHA:93924, very rare); Alobar holoprosencephaly (ORPHA:93925, frequent); 1 more
- FOXRED1: mitochondrial complex I deficiency, nuclear type 19 (OMIM:618241, 1/1)
- FUS: Juvenile amyotrophic lateral sclerosis (ORPHA:300605, frequent)
- FXN: Friedreich ataxia (ORPHA:95, occasional)
- GABBR2: developmental and epileptic encephalopathy, 59 (OMIM:617904, 2/2); Atypical Rett syndrome (ORPHA:3095, frequent)
- GABRA2 (gamma-aminobutyric acid type A receptor subunit alpha2): developmental and epileptic encephalopathy, 78 (OMIM:618557)
- GABRB2: developmental and epileptic encephalopathy 92 (OMIM:617829, very rare)
- GAS1: Midline interhemispheric variant of holoprosencephaly (ORPHA:93926, frequent); Lobar holoprosencephaly (ORPHA:93924, very rare); Alobar holoprosencephaly (ORPHA:93925, frequent); 1 more
- GCDH: glutaryl-CoA dehydrogenase deficiency (OMIM:231670, 5/7)
- GDAP1: Charcot-Marie-Tooth disease type 4A (ORPHA:99948, frequent)
- GEMIN4: neurodevelopmental disorder with microcephaly, cataracts, and renal abnormalities (OMIM:617913, 1/3)
- GEMIN5: neurodevelopmental disorder with cerebellar atrophy and motor dysfunction (OMIM:619333, 8/27)
- GLE1: lethal arthrogryposis-anterior horn cell disease syndrome (OMIM:611890)
- GLI2: Midline interhemispheric variant of holoprosencephaly (ORPHA:93926, frequent); Lobar holoprosencephaly (ORPHA:93924, very rare); Alobar holoprosencephaly (ORPHA:93925, frequent); 1 more
- GMPPB: muscular dystrophy-dystroglycanopathy (congenital with brain and eye anomalies), type A14 (OMIM:615350, 2/8)
- GNAO1: developmental and epileptic encephalopathy, 17 (OMIM:615473, 3/3)
- GNB1: Global developmental delay-neuro-ophthalmological abnormalities-seizures-intellectual disability syndrome (ORPHA:488613, occasional); intellectual developmental disorder, autosomal dominant 42 (OMIM:616973, 3/13)
- GNE: Juvenile amyotrophic lateral sclerosis (ORPHA:300605, frequent)
- GNPTAB (N-acetylglucosamine-1-phosphate transferase subunits alpha and beta): Mucolipidosis type II (ORPHA:576, frequent)
- GOT2: developmental and epileptic encephalopathy, 82 (OMIM:618721, 3/4)
- GPAA1: glycosylphosphatidylinositol biosynthesis defect 15 (OMIM:617810)
- GRIA2: neurodevelopmental disorder with language impairment and behavioral abnormalities (OMIM:618917, 4/22)
- GRIA4: neurodevelopmental disorder with or without seizures and gait abnormalities (OMIM:617864, 1/5)
- GRIK2: neurodevelopmental disorder with impaired language and ataxia and with or without seizures (OMIM:619580, 2/11)
- GRIN1: neurodevelopmental disorder with or without hyperkinetic movements and seizures, autosomal recessive (OMIM:617820, 2/2); neurodevelopmental disorder with or without hyperkinetic movements and seizures, autosomal dominant (OMIM:614254, 4/4)
- GRM1: autosomal recessive spinocerebellar ataxia 13 (OMIM:614831, 1/1)
- GSX2: diencephalic-mesencephalic junction dysplasia syndrome 2 (OMIM:618646, 2/2)
- GTPBP2: Jaberi-Elahi syndrome (OMIM:617988, 3/3)
- HACE1: spastic paraplegia-severe developmental delay-epilepsy syndrome (OMIM:616756, occasional)
- HNRNPH1: neurodevelopmental disorder with craniofacial dysmorphism and skeletal defects (OMIM:620083, 3/7)
- HNRNPK: Neurodevelopmental disorder-craniofacial dysmorphism-cardiac defect-skeletal anomalies syndrome due to a point mutation (ORPHA:453504, frequent); Neurodevelopmental disorder-craniofacial dysmorphism-cardiac defect-skeletal anomalies syndrome due to 9q21.3 microdeletion (ORPHA:352665, frequent)
- HTT: Huntington disease (ORPHA:399, occasional)
- INTS1 (integrator complex subunit 1): neurodevelopmental disorder with cataracts, poor growth, and dysmorphic facies (OMIM:618571, 1/3)
- INTS8: neurodevelopmental disorder with cerebellar hypoplasia and spasticity (OMIM:618572, 3/3)
- ITPR1: spinocerebellar ataxia type 29 (OMIM:117360, 4/4); aniridia-cerebellar ataxia-intellectual disability syndrome (OMIM:206700, 1/1)
- KCNJ10: EAST syndrome (ORPHA:199343, occasional)
- KCNQ2: Epilepsy of infancy with migrating focal seizures (ORPHA:293181, very frequent); KCNQ2-related developmental and epileptic encephalopathy (ORPHA:439218, frequent)
- KCNT1: Epilepsy of infancy with migrating focal seizures (ORPHA:293181, very frequent)
- KIF1A: intellectual disability, autosomal dominant 9 (OMIM:614255, occasional)
- KLC2: spastic paraplegia, optic atropy, and neuropathy (OMIM:609541, 3/22)
- LAMA2: Laminin subunit alpha 2-related congenital muscular dystrophy (ORPHA:258, very frequent)
- LMNA: Charcot-Marie-Tooth disease type 2B1 (ORPHA:98856, occasional)
- LMX1B: 9q33.3q34.11 microdeletion syndrome (ORPHA:495818, frequent)
- LNPK: neurodevelopmental disorder with epilepsy and hypoplasia of the corpus callosum (OMIM:618090, 1/3)
- LONP1: Pyruvate dehydrogenase E1-alpha deficiency (ORPHA:79243, occasional)
- LRPPRC: Congenital lactic acidosis, Saguenay-Lac-Saint-Jean type (ORPHA:70472, frequent)
- LRRC7: autosomal dominant intellectual developmental disorder 77 (OMIM:621415, 2/2)
- LYST: Chédiak-Higashi syndrome (ORPHA:167, occasional)
- MAFB: multicentric carpo-tarsal osteolysis with or without nephropathy (OMIM:166300, 1/1)
- MAGEL2: Schaaf-Yang syndrome (OMIM:615547)
- MAST1: mega-corpus-callosum syndrome with cerebellar hypoplasia and cortical malformations (OMIM:618273, 3/6)
- MBOAT7: intellectual developmental disorder, autosomal recessive 57 (OMIM:617188, 3/16)
- MDH2: developmental and epileptic encephalopathy, 51 (OMIM:617339)
- MECP2: Atypical Rett syndrome (ORPHA:3095, frequent); Rett syndrome (ORPHA:778, occasional); intellectual developmental disorder, X-linked, syndromic, Lubs type (OMIM:300260, 8/19)
- MED25: Basel-Vanagaite-Smirin-Yosef syndrome (ORPHA:464738, very frequent)
- MEF2C: neurodevelopmental disorder with hypotonia, stereotypic hand movements, and impaired language (OMIM:613443, 5/6)
- MFF: encephalopathy due to defective mitochondrial and peroxisomal fission 2 (OMIM:617086)
- MFSD2A (MFSD2 lysolipid transporter A, lysophospholipid): microcephaly 15, primary, autosomal recessive (OMIM:616486, 3/3)
- MORC2: Autosomal dominant Charcot-Marie-Tooth disease type 2Z (ORPHA:466768, occasional)
- MPZ: neuropathy, congenital hypomyelinating, 2 (OMIM:618184)
- MRPS34: combined oxidative phosphorylation deficiency 32 (OMIM:617664)
- MSTO1: mitochondrial myopathy-cerebellar ataxia-pigmentary retinopathy syndrome (OMIM:617675)
- MT-TE: Myopathy and diabetes mellitus (ORPHA:2596, frequent)
- MTM1 (myotubularin 1): X-linked centronuclear myopathy (ORPHA:596, occasional)
- MTRFR: Combined oxidative phosphorylation defect type 7 (ORPHA:254930, occasional)
- MYOT: Distal myotilinopathy (ORPHA:98911, frequent)
- NDRG1: Charcot-Marie-Tooth disease type 4D (ORPHA:99950, occasional)
- NEB: nemaline myopathy 2 (OMIM:256030)
- NEFL: Autosomal dominant Charcot-Marie-Tooth disease type 2E (ORPHA:99939, occasional); Charcot-Marie-Tooth disease type 1F (ORPHA:101085, very rare)
- NEUROD2: developmental and epileptic encephalopathy, 72 (OMIM:618374, 1/2)
- NGLY1: Alacrimia-choreoathetosis-liver dysfunction syndrome (ORPHA:404454, frequent)
- NHLRC1: Lafora disease (ORPHA:501, frequent)
- NODAL: Midline interhemispheric variant of holoprosencephaly (ORPHA:93926, frequent); Lobar holoprosencephaly (ORPHA:93924, very rare); Alobar holoprosencephaly (ORPHA:93925, frequent); 1 more
- NTNG1: Atypical Rett syndrome (ORPHA:3095, frequent)
- NTNG2: neurodevelopmental disorder with behavioral abnormalities, absent speech, and hypotonia (OMIM:618718, 12/15)
- NTRK2: developmental and epileptic encephalopathy, 58 (OMIM:617830, 1/4)
- OTUD6B: intellectual developmental disorder with dysmorphic facies, seizures, and distal limb anomalies (OMIM:617452); Early-onset seizures-distal limb anomalies-facial dysmorphism-global developmental delay syndrome (ORPHA:505237, frequent)
- OTUD7A: neurodevelopmental disorder with hypotonia and seizures (OMIM:620790, 1/1)
- PANK2: Classic pantothenate kinase-associated neurodegeneration (ORPHA:216866, frequent)
- PDHA1: Pyruvate dehydrogenase E1-alpha deficiency (ORPHA:79243, occasional)
- PGAP2: hyperphosphatasia with impaired intellectual development syndrome 3 (OMIM:614207, 1/2)
- PGAP3: hyperphosphatasia with impaired intellectual development syndrome 4 (OMIM:615716, 4/5)
- PI4K2A: neurodevelopmental disorder with hyperkinetic movements, seizures, and structural brain abnormalities (OMIM:620732, 4/4)
- PIEZO2: arthrogryposis, distal, with impaired proprioception and touch (OMIM:617146)
- PIGA: Epilepsy of infancy with migrating focal seizures (ORPHA:293181, very frequent); multiple congenital anomalies-hypotonia-seizures syndrome 2 (OMIM:300868, 1/1)
- PIGP: developmental and epileptic encephalopathy, 55 (OMIM:617599)
- PIGS: glycosylphosphatidylinositol biosynthesis defect 18 (OMIM:618143, 4/4)
- PLCB1: Epilepsy of infancy with migrating focal seizures (ORPHA:293181, very frequent)
- PLCH1 (phospholipase C eta 1): Alobar holoprosencephaly (ORPHA:93925, frequent)
- PLP1: Pelizaeus-Merzbacher disease, connatal form (ORPHA:280210, frequent); Null syndrome (ORPHA:280234, occasional); Pelizaeus-Merzbacher disease in female carriers (ORPHA:280229, occasional); 1 more
- PMP22: Charcot-Marie-Tooth disease type 1E (ORPHA:90658, occasional)
- PMPCB: multiple mitochondrial dysfunctions syndrome 6 (OMIM:617954, 5/5)
- PODXL: Atypical juvenile parkinsonism (ORPHA:391411, very frequent)
- POMT1: muscular dystrophy-dystroglycanopathy (congenital with impaired intellectual development), type B, 1 (OMIM:613155, 5/5)
- POMT2: muscular dystrophy-dystroglycanopathy (congenital with impaired intellectual development), type B, 2 (OMIM:613156, 4/4); POMT2-related limb-girdle muscular dystrophy R14 (ORPHA:206559, occasional)
- POT1: cerebroretinal microangiopathy with calcifications and cysts 3 (OMIM:620368, 1/1)
- PPFIA3: PPFIA3-related neurodevelopmental disorder (OMIM:621122, 1/3)
- PPIB: osteogenesis imperfecta type 9 (OMIM:259440, 1/2)
- PPP1R21: neurodevelopmental disorder with hypotonia, facial dysmorphism, and brain abnormalities (OMIM:619383, 2/6)
- PPP2R1A (protein phosphatase 2 scaffold subunit Aalpha): Houge-Janssens syndrome 2 (OMIM:616362, 3/5)
- PPP2R5C: Houge-Janssens syndrome 4 (OMIM:621185, 1/1)
- PRUNE1: neurodevelopmental disorder with microcephaly, hypotonia, and variable brain anomalies (OMIM:617481, 15/15); PRUNE1-related neurological syndrome (ORPHA:544469, very frequent)
- PSMB1: neurodevelopmental disorder with microcephaly, hypotonia, and absent language (OMIM:620038, 2/2)
- PSMC1: neurodevelopmental disorder with poor growth, spastic tetraplegia, and hearing loss (OMIM:620071, 3/3)
- PTCH1: Midline interhemispheric variant of holoprosencephaly (ORPHA:93926, frequent); Lobar holoprosencephaly (ORPHA:93924, very rare); Alobar holoprosencephaly (ORPHA:93925, frequent); 1 more
- PTPMT1: neurodevelopmental disorder with ataxia and brain abnormalities (OMIM:621199, 1/1)
- PURA: PURA-related severe neonatal hypotonia-seizures-encephalopathy syndrome due to a point mutation (OMIM:616158, 1/8)
- PYCR2: PYCR2-related microcephaly-progressive leukoencephalopathy (ORPHA:481152, very frequent); leukodystrophy, hypomyelinating, 10 (OMIM:616420, 4/4)
- RAB18: Warburg micro syndrome 3 (OMIM:614222, 11/11)
- RBSN: congenital myelofibrosis with anemia, neutropenia, developmental delay, and ocular abnormalities (OMIM:620939, 2/2)
- RHOBTB2: developmental and epileptic encephalopathy, 64 (OMIM:618004, 5/10)
- RNU4-2: neurodevelopmental disorder with hypotonia, brain anomalies, distinctive facies, and absent language (OMIM:620851, 6/37)
- RPL10: X-linked intellectual disability-cerebellar hypoplasia-spondylo-epiphyseal dysplasia syndrome (ORPHA:459070, occasional)
- SATB1: KOHLSCHUTTER-TONZ SYNDROME-LIKE (OMIM:619229, 4/25)
- SBF2: Charcot-Marie-Tooth disease type 4B2 (ORPHA:99956, occasional)
- SCN1A: Epilepsy of infancy with migrating focal seizures (ORPHA:293181, very frequent); developmental and epileptic encephalopathy 6B (OMIM:619317, 9/9)
- SCN2A: Epilepsy of infancy with migrating focal seizures (ORPHA:293181, very frequent)
- SCN3A (sodium voltage-gated channel alpha subunit 3): developmental and epileptic encephalopathy, 62 (OMIM:617938, 2/6)
- SEC31A: neurodevelopmental disorder with spastic quadriplegia, optic atrophy, seizures, and structural brain anomalies (OMIM:618651, 2/2)
- SELENOI: spastic paraplegia 81, autosomal recessive (OMIM:618768)
- SERAC1: 3-methylglutaconic aciduria with deafness, encephalopathy, and Leigh-like syndrome (OMIM:614739)
- SH3TC2: Charcot-Marie-Tooth disease type 4C (ORPHA:99949, occasional)
- SHH: Midline interhemispheric variant of holoprosencephaly (ORPHA:93926, frequent); Lobar holoprosencephaly (ORPHA:93924, very rare); Alobar holoprosencephaly (ORPHA:93925, frequent); 1 more
- SIGMAR1: Juvenile amyotrophic lateral sclerosis (ORPHA:300605, frequent)
- SIX3: Midline interhemispheric variant of holoprosencephaly (ORPHA:93926, frequent); Lobar holoprosencephaly (ORPHA:93924, very rare); Alobar holoprosencephaly (ORPHA:93925, frequent); 1 more
- SLC12A5: Epilepsy of infancy with migrating focal seizures (ORPHA:293181, very frequent); developmental and epileptic encephalopathy, 34 (OMIM:616645)
- SLC12A6: agenesis of the corpus callosum with peripheral neuropathy (OMIM:218000, 1/3)
- SLC16A2: Allan-Herndon-Dudley syndrome (OMIM:300523)
- SLC17A5 (solute carrier family 17 member 5): Salla disease (OMIM:604369)
- SLC19A3: biotin-responsive basal ganglia disease (OMIM:607483, 2/2)
- SLC1A2: developmental and epileptic encephalopathy, 41 (OMIM:617105)
- SLC1A4: spastic tetraplegia-thin corpus callosum-progressive postnatal microcephaly syndrome (OMIM:616657)
- SLC25A22: Epilepsy of infancy with migrating focal seizures (ORPHA:293181, very frequent)
- SLC25A4: mitochondrial DNA depletion syndrome 12A (cardiomyopathic type), autosomal dominant (OMIM:617184)
- SLC2A1 (solute carrier family 2 member 1): Stomatin-Deficient Cryohydrocytosis with Mental Retardation, Seizures, Cataracts, and Massive Hepatosplenomegaly (OMIM:608885)
- SLC2A3: Huntington disease (ORPHA:399, occasional)
- SLC33A1: Huppke-Brendel syndrome (OMIM:614482, 5/5)
- SLC35A2: SLC35A2-CDG (ORPHA:356961, frequent)
- SLC38A3 (solute carrier family 38 member 3): developmental and epileptic encephalopathy 102 (OMIM:619881, 9/10)
- SLC39A14: hypermanganesemia with dystonia 2 (OMIM:617013, 1/1)
- SLC39A8 (solute carrier family 39 member 8): SLC39A8-CDG (ORPHA:468699, frequent); SLC39A8-CDG (OMIM:616721, 6/8)
- SLC6A17: Progressive essential tremor-speech impairment-facial dysmorphism-intellectual disability-abnormal behavior syndrome (ORPHA:457212, occasional); intellectual developmental disorder, autosomal recessive 48 (OMIM:616269, 2/5)
- SMC1A: Atypical Rett syndrome (ORPHA:3095, frequent); Semilobar holoprosencephaly (ORPHA:220386, frequent)
- SMPD1 (sphingomyelin phosphodiesterase 1): Niemann-Pick disease type A (OMIM:257200, 10/10)
- SMS: X-linked intellectual disability, Snyder type (ORPHA:3063, occasional)
- SNX14 (sorting nexin 14): autosomal recessive spinocerebellar ataxia 20 (OMIM:616354)
- SORD: Juvenile amyotrophic lateral sclerosis (ORPHA:300605, frequent)
- SPG11: Autosomal recessive spastic paraplegia type 11 (ORPHA:2822, frequent); Juvenile amyotrophic lateral sclerosis (ORPHA:300605, frequent)
- SPTLC1: Hereditary sensory and autonomic neuropathy type 1 (ORPHA:36386, occasional); Juvenile amyotrophic lateral sclerosis (ORPHA:300605, frequent)
- SPTLC2: Hereditary sensory and autonomic neuropathy type 1 (ORPHA:36386, occasional); Juvenile amyotrophic lateral sclerosis (ORPHA:300605, frequent)
- ST3GAL3: developmental and epileptic encephalopathy, 15 (OMIM:615006)
- STAC3: Native American myopathy (ORPHA:168572, very rare)
- STAG2: Alobar holoprosencephaly (ORPHA:93925, frequent); Semilobar holoprosencephaly (ORPHA:220386, frequent)
- STIL: Midline interhemispheric variant of holoprosencephaly (ORPHA:93926, frequent); Lobar holoprosencephaly (ORPHA:93924, very rare); Alobar holoprosencephaly (ORPHA:93925, frequent); 1 more
- STRADA: polyhydramnios, megalencephaly, and symptomatic epilepsy (OMIM:611087)
- STXBP1: 9q33.3q34.11 microdeletion syndrome (ORPHA:495818, frequent); STXBP1-related developmental and epileptic encephalopathy (ORPHA:599373, occasional)
- SUCLA2: mitochondrial DNA depletion syndrome, encephalomyopathic form with methylmalonic aciduria (OMIM:612073)
- SYNE1: Autosomal recessive myogenic arthrogryposis multiplex congenita (ORPHA:319332, very frequent); Juvenile amyotrophic lateral sclerosis (ORPHA:300605, frequent)
- SYNJ1: Atypical juvenile parkinsonism (ORPHA:391411, very frequent)
- SYT1 (synaptotagmin 1): infantile hypotonia-oculomotor anomalies-hyperkinetic movements-developmental delay syndrome (OMIM:618218)
- TARDBP: Juvenile amyotrophic lateral sclerosis (ORPHA:300605, frequent)
- TBC1D20: Warburg micro syndrome 4 (OMIM:615663, 7/7)
- TBC1D23: pontocerebellar hypoplasia, type 11 (OMIM:617695)
- TBC1D24: Epilepsy of infancy with migrating focal seizures (ORPHA:293181, very frequent)
- TBCD (tubulin folding cofactor D): early-onset progressive diffuse brain atrophy-microcephaly-muscle weakness-optic atrophy syndrome (OMIM:617193, 4/7)
- TBCK: TBCK-related encephalopathy-severe hypotonia-craniofacial dysmorphism syndrome (ORPHA:488632, frequent)
- TBR1: intellectual developmental disorder with autism and speech delay (OMIM:606053)
- TELO2: TELO2-related intellectual disability-neurodevelopmental disorder (ORPHA:488642, frequent)
- TFG (trafficking from ER to golgi regulator): Hereditary motor and sensory neuropathy, Okinawa type (ORPHA:90117, frequent); Autosomal recessive spastic paraplegia type 57 (ORPHA:431329, very frequent)
- TGIF1: Midline interhemispheric variant of holoprosencephaly (ORPHA:93926, frequent); Lobar holoprosencephaly (ORPHA:93924, very rare); Alobar holoprosencephaly (ORPHA:93925, frequent); 1 more
- TIMM8A: Mohr-Tranebjaerg syndrome (ORPHA:52368, occasional)
- TK2: mitochondrial DNA depletion syndrome, myopathic form (OMIM:609560)
- TMEM107: orofaciodigital syndrome 16 (OMIM:617563)
- TMEM231: Joubert syndrome 20 (OMIM:614970, 3/3)
- TNPO2: intellectual developmental disorder with hypotonia, impaired speech, and dysmorphic facies (OMIM:619556, 3/15)
- TNR: neurodevelopmental disorder, nonprogressive, with spasticity and transient opisthotonus (OMIM:619653, 1/1)
- TOR1A: early-onset generalized limb-onset dystonia (OMIM:128100, 1/1)
- TRAPPC11: autosomal recessive limb-girdle muscular dystrophy type R18 (OMIM:615356)
- TRAPPC2L: encephalopathy, progressive, early-onset, with episodic rhabdomyolysis (OMIM:618331, 2/2)
- TREX1: Aicardi-Goutieres syndrome 1 (OMIM:225750, 1/1)
- TRIM2: Charcot-Marie-Tooth disease type 2R (OMIM:615490)
- TRIP4: congenital muscular dystrophy-respiratory failure-skin abnormalities-joint hyperlaxity syndrome (OMIM:617066, 4/4)
- TRMT2B: Juvenile amyotrophic lateral sclerosis (ORPHA:300605, frequent)
- TSEN15: pontocerebellar hypoplasia, type 2F (OMIM:617026, 1/4)
- TUBB3: Cortical dysgenesis with pontocerebellar hypoplasia due to TUBB3 mutation (ORPHA:300570, frequent)
- UBE4A: neurodevelopmental disorder with hypotonia and gross motor and speech delay (OMIM:619639, 5/6)
- UBQLN2: Juvenile amyotrophic lateral sclerosis (ORPHA:300605, frequent)
- UBTF: childhood-onset motor and cognitive regression syndrome with extrapyramidal movement disorder (OMIM:617672, 6/7); Childhood-onset motor and cognitive regression syndrome with extrapyramidal movement disorder (ORPHA:500180, frequent)
- UGGT1: Congenital disorder of glycosylation, type IICC (OMIM:621381, 2/5)
- UNC80: hypotonia, infantile, with psychomotor retardation and characteristic facies 2 (OMIM:616801)
- UQCRQ: mitochondrial complex III deficiency nuclear type 4 (OMIM:615159, 20/20)
- VAMP2: neurodevelopmental disorder with hypotonia and autistic features with or without hyperkinetic movements (OMIM:618760, 3/5)
- VARS1: neurodevelopmental disorder with microcephaly, seizures, and cortical atrophy (OMIM:617802)
- VPS33A: mucopolysaccharidosis-plus syndrome (OMIM:617303, 10/13); Mucopolysaccharidosis-like syndrome with congenital heart defects and hematopoietic disorders (ORPHA:505248, frequent)
- VPS41: spinocerebellar ataxia, autosomal recessive 29 (OMIM:619389, 1/1)
- VPS51: pontocerebellar hypoplasia, type 13 (OMIM:618606, 2/2)
- WARS1: neurodevelopmental disorder with microcephaly and speech delay, with or without brain abnormalities (OMIM:620317, 1/1)
- WDR45B: neurodevelopmental disorder with spastic quadriplegia and brain abnormalities with or without seizures (OMIM:617977)
- ZC4H2: Wieacker-Wolff syndrome, female-restricted (OMIM:301041)
- ZEB2: Mowat-Wilson syndrome due to a ZEB2 point mutation (ORPHA:261552, occasional); Mowat-Wilson syndrome due to monosomy 2q22 (ORPHA:261537, occasional)
- ZIC2: Midline interhemispheric variant of holoprosencephaly (ORPHA:93926, frequent); Lobar holoprosencephaly (ORPHA:93924, very rare); Alobar holoprosencephaly (ORPHA:93925, frequent); 1 more
- ZNF526 (zinc finger protein 526): Dentici-Novelli neurodevelopmental syndrome (OMIM:619877, 3/5)

Further genes annotated to more specific terms (134):
MARS2, PRX, SGCG, ABCD3, GALC, TUBA4A, COQ2, RNU5B-1, GPRC5B, LYRM7, EMD, UCHL1, REPS1, POLR1A, NUTM2B-AS1, EIF2B5, SELENON, MED16, NUP54, VCP, LETM1, PSAP, GGPS1, KLHL9, COQ4,
GIPC1, MAG, MPV17, ADAR, DARS2, VAPB, FASTKD5, TGM6, CACNA1A, RNU2-2, HK1, PEX1, MT-ATP6, SMN1, LDB3, BORCS8, RNASEH1, SGCB, RILPL1, SDHA, FA2H, EPRS1, DES, SBF1, PRKN,
POPDC1, TWNK, NOTCH2NLC, SDHB, ALDH18A1, C19orf12, EIF2B3, FDXR, SMN2, HSD17B10, ADAM22, MECR, HNRNPA1, PLA2G6, ERBB4, SLC9A6, CLN3, GLRX5, FARS2, SNCA, NDUFA6, HYCC1, HINT1, AP4S1, POLR3A,
VPS13C, LRP5, NEU1, LGI1, CRPPA, CRAT, POGLUT1, NFU1, SDHD, IRF2BPL, CHRND, JAG2, FHL1, SAMD9L, ACTB, NUP62, EXT2, MAPT, MTMR14, PEX11B, INPP4A, HMBS, PLEC, DSTYK, SCO2,
MYH7, CAPRIN1, UNC13A, SNUPN, MCM3AP, POLR3B, DNM2, RRM2B, RAB3A, PEX16, TRPM3, GFM2, KLC4, SDHAF1, GOSR2, MFN2, LARGE1, CAPN1, CLN5, RRP12, LRP12, HMGCR, FKRP, VAC14, DNAJB6,
OPTN, SPTAN1, TRIM32, RRM1, APTX, HNRNPA2B1, VPS13A, NKX6-2, VPS16

Identifier: HP:0002540
Synonyms: Non-ambulatory
Parent terms: is a Gait disturbance
Child terms with annotated genes: Loss of ambulation (155); Inability to walk by childhood/adolescence (10)
